Organism: Homo sapiens
Source: Harmonizome dataset GO Biological Process Annotations 2025
Set type: biological process
Association: gene-biological process associations from curated gene annotations
Measurement: association by literature curation

Genes (23):
- ANKRD13C (ankyrin repeat domain 13C)
- BCL2 (BCL2 apoptosis regulator)
- BCL2L1 (BCL2 like 1)
- BRMS1L (BRMS1 like transcriptional repressor)
- CAV1 (caveolin 1)
- CEACAM5 (CEA cell adhesion molecule 5)
- CEACAM6 (CEA cell adhesion molecule 6)
- ITGA5 (integrin subunit alpha 5)
- ITGB1 (integrin subunit beta 1)
- LOC102724428 (salt inducible kinase 1B (putative))
- MCL1 (MCL1 apoptosis regulator, BCL2 family member)
- MYBBP1A (MYB binding protein 1a)
- NOTCH1 (notch receptor 1)
- PDK4 (pyruvate dehydrogenase kinase 4)
- PIK3CA (phosphatidylinositol-4,5-bisphosphate 3-kinase catalytic subunit alpha)
- PIK3R3 (phosphoinositide-3-kinase regulatory subunit 3)
- PTK2 (protein tyrosine kinase 2)
- PTRH2 (peptidyl-tRNA hydrolase 2)
- SNAI2 (snail family transcriptional repressor 2)
- SRC (SRC proto-oncogene, non-receptor tyrosine kinase)
- TLE1 (TLE family member 1, transcriptional corepressor)
- TLE5 (TLE family member 5, transcriptional modulator)
- ZNF304 (zinc finger protein 304)

Set: regulation of anoikis
Any process that modulates the frequency, rate or extent of anoikis. (Gene Ontology, GO_2000209)
Link: http://amigo.geneontology.org/amigo/term/GO:2000209
